# methionine adenosyltransferase activity

Organism: Bos taurus
Source: Gene Ontology annotations
Aspect: molecular function
Evidence codes: IBA biological aspect of ancestor; IEA electronic annotation; ISS sequence or structural similarity

Catalysis of the reaction: ATP + L-methionine + H2O = phosphate + diphosphate + S-adenosyl-L-methionine.

Genes annotated directly (3):
- MAT1A (methionine adenosyltransferase 1A): enables, IEA; IBA; ISS
- MAT2A (methionine adenosyltransferase 2A): enables, IEA
- SPRTN (SprT-like N-terminal domain): enables, IEA

Identifier: GO:0004478
Parent terms: is a transferase activity, transferring alkyl or aryl (other than methyl) groups
